Disease: pontocerebellar hypoplasia type 1D
Species: Caenorhabditis elegans
Database: Alliance of Genome Resources disease annotations
Description: A pontocerebellar hypoplasia type 1 characterized by severe hypotonia and motor neuronopathy detectable at birth or in infancy that has material basis in homozygous or compound heterozygous mutation in the EXOSC9 gene on chromosome 4q27.
Identifier: DOID:0112323
Synonyms: EXOSC9-RELATED CONDITION; PCH1D
Parent terms: is a autosomal recessive disease; is a pontocerebellar hypoplasia type 1
Evidence codes: IEA electronic annotation

Associated genes (1):
- exos-9 (Exosome complex component RRP45): implicated via orthology, IEA based on EXOSC9 (Hsa), RRP45 (Sce)
